Organism: Homo sapiens
Source: Enrichr library Rare Diseases GeneRIF Gene Lists
Set type: genes associated with a disease
Resource: https://www.ncbi.nlm.nih.gov/gene/about-generif

Genes (19):
- ITGB3 (integrin subunit beta 3)
- F2 (coagulation factor II, thrombin)
- PTPN22 (protein tyrosine phosphatase non-receptor type 22)
- IL1R2 (interleukin 1 receptor type 2)
- FCGR3A (Fc gamma receptor IIIa)
- KMT2D (lysine methyltransferase 2D)
- CTLA4 (cytotoxic T-lymphocyte associated protein 4)
- TLR9 (toll like receptor 9)
- NFKB1 (nuclear factor kappa B subunit 1)
- TNF (tumor necrosis factor)
- MTHFR (methylenetetrahydrofolate reductase)
- MMP9 (matrix metallopeptidase 9)
- F5 (coagulation factor V)
- MIF (macrophage migration inhibitory factor)
- FCGR2B (Fc gamma receptor IIb)
- MPO (myeloperoxidase)
- NLRP1 (NLR family pyrin domain containing 1)
- IFNG (interferon gamma)
- TIMP1 (TIMP metallopeptidase inhibitor 1)

Set: Autoimmune Inner Ear disease
